# GO0042438 melanin biosynthetic process

Organism: Homo sapiens
Source: miEAA, miRWalk GO mature

microRNAs (7):
- hsa-miR-1-3p
- hsa-miR-149-5p
- hsa-miR-124-3p
- hsa-miR-335-5p
- hsa-miR-1226-3p
- hsa-miR-92b-5p
- hsa-miR-181a-5p
